PMC5040721 F4
Homo sapiens, Enrichr library PFOCR Pathways 2023

Study: PMC5040721
Set type: genes read from a pathway figure of a published paper
Resource: https://pfocr.wikipathways.org/

Genes (11):
- BNIP3 (BCL2 interacting protein 3)
- GC (GC vitamin D binding protein)
- IL6 (interleukin 6)
- IL6R (interleukin 6 receptor)
- JAK2 (Janus kinase 2)
- KLF15 (KLF transcription factor 15)
- MTOR (mechanistic target of rapamycin kinase)
- PDK4 (pyruvate dehydrogenase kinase 4)
- PTEN (phosphatase and tensin homolog)
- SOCS3 (suppressor of cytokine signaling 3)
- TNF (tumor necrosis factor)
